Organism: Mus musculus
Source: Enrichr library MGI Mammalian Phenotype 2017
Set type: genes associated with a phenotype

Genes (169):
Ptges, Kif7, Ltb4r1, Jun, Mycn, Nfatc1, Slc40a1, Hpgds, Pbx1, Fcgr2b, Prox1, mt-Co1, Flna, Ryr1, Cited2, Adam19, Gata2, Slc8a1, Hoxa13, Parva, Ptges2, Ptger3, Birc6, Pdgfra, Erf,
Flt4, Jup, Mecom, Gbe1, Grb2, Med31, Pkd1l1, Tbxa2r, Hhex, Cacna1s, Ssr1, Jarid2, Ccbe1, Slc4a11, Ep300, Dbnl, Dnah11, Adm, Tbx3, Setd2, Nog, Intu, Tbx1, Map3k7, Wt1,
Pam, Acvr1, Igf2r, Usp1, Svep1, Ybx1, Sptbn1, Tll1, Gata4, Abca5, Mb, Ncor1, Mir126a, Slc4a4, Abi1, Nprl3, Glrb, Pla2g3, Sufu, Tgfb1, Tie1, Rasip1, Ramp2, Egfl7, Pkd1,
Nphs1, F2r, Pknox1, Nfat5, Sox4, Nr5a2, Prdm6, Rab34, Neu1, Map3k4, Wdr35, Rasa3, Pdgfc, Ptgds, Mks1, Pnn, Gfi1b, Memo1, Nkx2-5, Nek8, Mrtfb, Itgb4, Cilk1, Clec1b, Myog,
Cdh5, Epor, Tab1, Galc, Pdlim3, Ptk2, Fgf8, Tns2, Fkbp1a, Pard3, Rb1, Ngf, Cbfb, Sox2, Ift172, Hand2, Cnot9, Adam17, Vegfa, Mlc1, Sox18, Pkd2, Adgrg6, Smad5, Tbx20,
Atmin, Dock1, Enpp2, Gja1, Hoxb4, Srsf10, Mia3, Rb1cc1, Rxra, Efnb1, Hhat, Psen1, Dynll1, Ddx3x, Nt5e, Msi1, Fuz, S1pr1, Kmt2b, Btaf1, Kifap3, Tulp3, Plvap, T, Sstr4,
Ctsa, Dhrs3, Osr1, Aurkb, Gli2, Commd9, Pkp2, Opa1, Crim1, Hoxb, Rapgef1, Calcrl, Epo, Ripk1, Gnas, Ptgdr2, Wasf2, Nf1, Chd7

Set: MP:0001785 edema
